Disease: Cowden syndrome 1
Species: Xenopus tropicalis
Database: Alliance of Genome Resources disease annotations
Description: A Cowden syndrome that is characterized by macrocephaly, multiple noncancerous tumors and hamartomas, and dark freckles on the penis, and has material basis in heterozygous germline mutation in the PTEN gene on chromosome 10q23.
Identifier: DOID:0050657
Synonyms: BZS; CS; CWS1; macrocephaly, multiple lipomas and hemangiomata; macrocephaly, pseudopapilledema and multiple hemangiomas; macrocephaly, pseudopapilledema, and multiple hemangiomata
Parent terms: is a autosomal dominant disease; is a hemangioma; is a Cowden syndrome; is a Multiple Primary Neoplasms; is a Macrocephaly; is a Hereditary Neoplastic Syndromes
Evidence codes: IEA electronic annotation

Associated genes (1):
- pten (phosphatase and tensin homolog): implicated via orthology, IEA based on PTEN (Hsa); IEA based on PTEN (Hsa), Pten (Mmu) | marker via orthology, IEA based on PTEN (Hsa)
